Organism: Rattus norvegicus
Source: Rat Genome Database Pathway Ontology annotations
Evidence codes: ISO sequence orthology

Genes annotated directly (8):
- Ncoa4 (nuclear receptor coactivator 4): ISO PMID:25661197; ISO PMID:26725301
- Pcbp4 (poly(rC) binding protein 4): ISO PMID:25661197; ISO PMID:26725301
- Pcbp3 (poly(rC) binding protein 3): ISO PMID:25661197; ISO PMID:26725301
- Pcbp2 (poly(rC) binding protein 2): ISO PMID:25661197; ISO PMID:26725301
- Pcbp1 (poly(rC) binding protein 1): ISO PMID:25661197; ISO PMID:26725301
- Fbxl5 (F-box and leucine-rich repeat protein 5): ISO PMID:25661197
- Ireb2 (iron responsive element binding protein 2): ISO PMID:25661197
- Aco1 (aconitase 1): ISO PMID:25661197

Further genes annotated to more specific terms (54):
- Abcb7 (ATP binding cassette subfamily B member 7)
- Alad (aminolevulinate dehydratase)
- Alas1 (5'-aminolevulinate synthase 1)
- Alas2 (5'-aminolevulinate synthase 2)
- Bola3 (bolA family member 3)
- Ciao1 (cytosolic iron-sulfur assembly component 1)
- Ciao2a (cytosolic iron-sulfur assembly component 2A)
- Ciao2b (cytosolic iron-sulfur assembly component 2B)
- Ciao3 (cytosolic iron-sulfur assembly component 3)
- Ciapin1 (cytokine induced apoptosis inhibitor 1)
- Cp (ceruloplasmin)
- Cpox (coproporphyrinogen oxidase)
- Cybrd1 (cytochrome b reductase 1)
- Fdx1 (ferredoxin 1)
- Fdx2 (ferredoxin 2)
- Fdxr (ferredoxin reductase)
- Fech (ferrochelatase)
- Fth1 (ferritin heavy chain 1)
- Ftl1 (ferritin light chain 1)
- Ftmt (ferritin mitochondrial)
- Gfer (growth factor, augmenter of liver regeneration)
- Glrx5 (glutaredoxin 5)
- Hamp (hepcidin antimicrobial peptide)
- Heph (hephaestin)
- Hmbs (hydroxymethylbilane synthase)
- Hscb (HscB mitochondrial iron-sulfur cluster co-chaperone)
- Hspa9 (heat shock protein family A (Hsp70) member 9)
- Iba57 (iron-sulfur cluster assembly factor IBA57)
- Isca1 (iron-sulfur cluster assembly 1)
- Isca2 (iron-sulfur cluster assembly 2)
- Iscu (iron-sulfur cluster assembly enzyme)
- Lyrm4 (LYR motif containing 4)
- Mms19 (MMS19 cytosolic iron-sulfur assembly component)
- Ndor1 (NADPH dependent diflavin oxidoreductase 1)
- Nfs1 (NFS1 cysteine desulfurase)
- Nfu1 (NFU1 iron-sulfur cluster scaffold)
- Nubp1 (NUBP iron-sulfur cluster assembly factor 1)
- Nubp2 (NUBP iron-sulfur cluster assembly factor 2)
- Nubpl (NUBP iron-sulfur cluster assembly factor, mitochondrial)
- Ppox (protoporphyrinogen oxidase)
- Prnp (prion protein)
- Slc11a2 (solute carrier family 11 member 2)
- Slc25a28 (solute carrier family 25 member 28)
- Slc25a37 (solute carrier family 25 member 37)
- Slc25a38 (solute carrier family 25, member 38)
- Slc39a14 (solute carrier family 39 member 14)
- Slc39a8 (solute carrier family 39 member 8)
- Slc40a1 (solute carrier family 40 member 1)
- Steap3 (STEAP3 metalloreductase)
- Tf (transferrin)
- Tfrc (transferrin receptor)
- Tspo (translocator protein)
- Urod (uroporphyrinogen decarboxylase)
- Uros (uroporphyrinogen III synthase)

Pathway: iron homeostasis pathway
Those pathways involved in the proper balance of iron levels, uptake and transport, utilization and storage as needed by cells, tissues and organs. Iron is essential for many life processes but its reactivity makes it potentially dangerous.
Identifier: PW:0000590
Parent terms: is a metal homeostasis pathway
Child terms with annotated genes: iron transport pathway (14); iron storage pathway (5); iron utilization pathway (37)
